Disease: combined oxidative phosphorylation deficiency 38
Species: Mus musculus
Database: Alliance of Genome Resources disease annotations
Description: A combined oxidative phosphorylation deficiency that has material basis in homozygous or compound heterozygous mutation in the MRPS14 gene on chromosome 1q25.1.
Identifier: DOID:0111466
Synonyms: COXPD38; MRPS14-related condition
Parent terms: is a autosomal recessive disease; is a combined oxidative phosphorylation deficiency
Evidence codes: IEA electronic annotation

Associated genes (1):
- Mrps14 (mitochondrial ribosomal protein S14): implicated via orthology, IEA based on MRPS14 (Hsa)
